Organism: Saccharomyces cerevisiae S288C
Source: Alliance of Genome Resources disease annotations
Evidence codes: IEA electronic annotation

Associated genes (3):
- INP51 (phosphoinositide 5-phosphatase INP51): implicated via orthology, IEA based on SYNJ1 (Hsa), Synj1 (Mmu)
- INP52 (phosphatidylinositol-3-/phosphoinositide 5-phosphatase INP52): implicated via orthology, IEA based on SYNJ1 (Hsa), Synj1 (Mmu)
- INP53 (phosphatidylinositol-3-/phosphoinositide 5-phosphatase INP53): implicated via orthology, IEA based on SYNJ1 (Hsa), Synj1 (Mmu)

Disease: Parkinson's disease 20
An early-onset Parkinson disease that has material basis in homozygous mutation in the SYNJ1 gene on chromosome 21q22.
Identifier: DOID:0060898
Synonyms: early-onset Parkinson's disease 20; early-onset Parkinson disease 20; PARK20
Parent terms: is a autosomal recessive disease; is a early-onset Parkinson's disease
